Organism: Arabidopsis thaliana
Source: miEAA, GO Annotations indirect mature

microRNAs (1):
ath-miR169a-5p

microRNA set: double fertilization forming a zygote and endosperm (GO:0009567)
